Gene set: abnormality of homocysteine metabolism
Species: Homo sapiens
Database: Harmonizome dataset GWASdb SNP-Phenotype Associations
Description: An abnormality of a homocysteine metabolic process. (Human Phenotype Ontology, HP_0010919)
Link: http://jjwanglab.org/gwasdb/gwasdb2/gwasdb2/go_trait/HP:0010919
Set type: phenotype
Association: gene-phenotype associations by manual GWAS curation
Measurement: genetic association by data aggregation from genome-wide association and other genetic association studies

Genes (19):
- MTHFR (methylenetetrahydrofolate reductase)
- CPS1 (carbamoyl-phosphate synthase 1)
- CBS (cystathionine beta-synthase)
- NOX4 (NADPH oxidase 4)
- FANCA (FA complementation group A)
- MTR (5-methyltetrahydrofolate-homocysteine methyltransferase)
- CUBN (cubilin)
- TRDMT1 (tRNA aspartic acid methyltransferase 1)
- PRDX1 (peroxiredoxin 1)
- FGF21 (fibroblast growth factor 21)
- SLC17A3 (solute carrier family 17 member 3)
- GTPBP10 (GTP binding protein 10)
- PTPRD (protein tyrosine phosphatase receptor type D)
- PLXND1 (plexin D1)
- ZBTB16 (zinc finger and BTB domain containing 16)
- LAMB1 (laminin subunit beta 1)
- LINC00320 (long independently transcribed non-coding RNA 320)
- TAP1 (transporter 1, ATP binding cassette subfamily B member)
- KLK11 (kallikrein related peptidase 11)
